Organism: Mus musculus
Source: MSigDB 2026.2.Mm, GO biological process

Members (161):
Diaph3 Syt8 Arl8b Pip4k2b Vps11 Syt11 Plekhm1 Myh9 Rab20 Bloc1s6 Snap23 Myh10 Syde1 Vamp4 Rab3a Trim9 Eea1 Snca Stx11 Plekhm2 Atl2 Sox30 Stx8 Rufy4 Stx16
Trarg1 Samd9l Sphk1 Stx6 Rab34 Syt13 Pla2g5 C2cd5 Tgfbrap1 Lrrk2 Syt3 Epg5 Stx7 Vps41 Doc2a Gosr2 Vti1b Uso1 Tom1 Stx2 Stx17 Snap47 Cplx1 Stxbp1 Abhd17a
Stx19 Chmp3 Nkd2 Cav2 Vps16 Slamf1 Syt5 Syt2 Vamp2 Vti1a Doc2g Pip4k2a Vamp9 Chmp2a Atl1 Syt9 Abca3 Chmp4c Rph3a Cln3 Ankfy1 Vamp3 Rufy1 Vamp1 Vps4a
Stx1b Pikfyve Chmp2b Snapin Rimbp2 Atp13a2 Tmem175 Chmp4b Erc2 Anxa1 Cltrn Sec22b Bnip1 Vps39 Rab8a Tbc1d4 Stx12 Snph Septin8 Stxbp2 Rab4b Stx4a Stx3 Rims2 Doc2b
Chmp1b2 Vps8 Chmp1a Atl3 Cplx3 Grik5 Stxbp6 Syt4 Syt1 Prrt2 Coro1a Erc1 Unc13a Vps33a Tprg1l Ykt6 Vamp8 Chmp1b Vcpip1 Pla2g4a Yipf5 Vps18 Stx1a Dysf Rab39
Stx5a C9orf72 Uvrag Vav3 Spg11 Rab2a Pip4k2c Rims1 Lmx1b Ankrd27 Bet1 Cplx4 Rab14 Snap29 Snap25 Cplx2 Chmp5 AU040320 Cplane2 Gnai3 Chmp6 Gosr1 Znrf2 Syt7 Chmp7
Kif5b Cacna1b Znrf1 Tlk1 Rab7b Anxa2 Rph3al Rubcnl Yipf7 Rab7 Yipf4

Gene set: GOBP_ORGANELLE_MEMBRANE_FUSION
organelle membrane fusion
Exact source: GO:0090174
